# RPS6KB2-AS1

Organism: Homo sapiens
Source: Enrichr library lncHUB lncRNA Co-Expression
Set type: genes whose expression correlates most with the named gene across public RNA-seq samples
Resource: https://amp.pharm.mssm.edu/lnchub/

Genes (100):
ADAT3 ADCK5 ANAPC11 ANAPC15 AP2S1 APRT ATAD3A ATP5F1D AURKAIP1 BCL2L12 BOLA2 BOLA2-SMG1P6 BOLA2B BRMS1 C11orf98 C1orf50 CATSPERH CCDC142 CCDC61 CCDC85B CHCHD5 CIMIP2A COMTD1 DNLZ DOHH
ELOB EMC6 EMC9 ENDOG ETV2 EXOSC4 FAM174C FKBPL GEMIN7 HRAS JOSD2 LBHD1 LENG1 LSM7 LSMEM2 MAP2K2 MRPL11 MRPL12 MRPL23 MRPL27 MRPL28 MRPL52 MRPL53 MRPL55 MRPS34
NAA10 NDUFA11 NDUFAF8 NDUFS6 NDUFS8 NOC4L NOSIP NR2C2AP NUDT22 PGP POLR2L POP7 PPP1CA PPP1R14B PSMG3 PUSL1 RAD9A RCE1 RHOD RNF126 ROMO1 RPL35 RPP21 RPS6KB2 RPUSD1
RSPH9 SAC3D1 SDHAF1 SDHAF2 SF3B5 SLX9 SSNA1 SURF2 TEDC1 TEN1 TIMM10 TIMM13 TMEM134 TMEM160 TRIM39-RPP21 TSSC4 UQCC3 YIF1A ZDHHC12 ZFPL1 ZNF408 ZNF524 ZNF593 ZNHIT2 ZNRD2
